Organism: Danio rerio
Source: Alliance of Genome Resources curated wild-type expression
Aspect: zebrafish anatomy

Genes expressed here (15):
- bco2l (beta-carotene 15, 15-dioxygenase 2, like): (Pharyngula:Prim-15, RNA in situ) PMID:22764054
- sall1a (spalt-like transcription factor 1a): (Hatching:Pec-fin, RNA in situ) PMID:12590351; (Hatching:Long-pec, RNA in situ) PMID:12590351
- arnt2 (aryl hydrocarbon receptor nuclear translocator 2): (Pharyngula:Prim-25, RNA in situ) PMID:12151636; (Hatching:Long-pec, RNA in situ) PMID:12151636
- cyp1a (cytochrome P450, family 1, subfamily A): (Larval:Day 5, RNA in situ) PMID:12151636
- s100a11 (S100 calcium binding protein A11): (Larval:Day 5, RNA in situ) PMID:18275604
- lama4 (laminin subunit alpha 4): (Larval:Day 5, RNA in situ) PMID:30566586
- srfa (serum response factor a): (Hatching:Long-pec, RNA in situ) PMID:10330504
- col5a3a (collagen, type V, alpha 3a): (Hatching:Long-pec, RNA in situ) PMID:20647059
- eya4 (EYA transcriptional coactivator and phosphatase 4): (Larval:Protruding-mouth, RNA in situ) PMID:15735644
- myod1 (myogenic differentiation 1): (Hatching:Long-pec, RNA in situ) PMID:10330504
- mef2d (myocyte enhancer factor 2d): (Hatching:Long-pec, RNA in situ) PMID:10330504
- adgrg6 (adhesion G protein-coupled receptor G6): (Hatching:Long-pec, RNA in situ) PMID:24082093
- wu:fb82f03: (Hatching:Long-pec, RNA in situ); (Pharyngula:Prim-25, RNA in situ)
- sap30l (sap30-like): (Pharyngula:Prim-5, RNA in situ) PMID:22821512
- soat1 (sterol O-acyltransferase 1): (Hatching:Long-pec, RNA in situ) PMID:27936201

Structure: pericardium
Serous membrane that surrounds the heart.
Identifier: ZFA:0000054
Synonyms: pericardial sac
Parent terms: is a serous membrane; part of pericardial region
